RTL3 (Homo sapiens): relations recorded in MSigDB transcription factor motif sets

RTL3 has its expression controlled by AR; CBFA2T2; CBFA2T3; CEBPA; CEBPG; EGR2; FOXA1; FOXJ1; FOXO4; KAT2B; MEF2A; MYOD1; NR3C1; PGR; POU2F1; POU6F1; STAT1; STAT2; TBP; TP53.